CLK4 (CDC like kinase 4)
Homo sapiens, KEA3, HIPPIE library

Content: binding partners from HIPPIE

Interacting proteins (21):
KRTAP10-9, KRTAP10-7, SUB1, JMJD6, CLK4, KPNA2, UBL5, SRPK1, LNX1, AHCYL2, ZC3H18, HSPB2, RGMA, CLASRP, KRTAP10-8, MOV10, KRTAP10-3, PIM2, RNF181, SRRM2, RASA4
